Relations of Homo sapiens EPHB6 in curated interaction databases, through Pathway Commons

EPHB6 interacts with AATK (IntAct/BioGRID) [PMID 35384245]; ACBD3 (IntAct/BioGRID) [PMID 35384245]; AFDN (BIND/IntAct/BioGRID/HPRD) [PMID 9707552]; AGR2 (IntAct) [PMID 32296183]; AIP (IntAct/BioGRID) [PMID 35384245]; ARCN1 (IntAct/BioGRID) [PMID 35384245]; ARF4 (IntAct/BioGRID) [PMID 35384245]; ASB12 (IntAct/BioGRID) [PMID 32296183]; ATP5F1C (IntAct/BioGRID) [PMID 35384245]; ATP5PO (IntAct/BioGRID) [PMID 35384245]; BCL6 (IntAct/BioGRID) [PMID 16147992]; BLZF1 (IntAct) [PMID 32296183]; CADM4 (BioGRID) [PMID 33961781]; CALM1 (BioGRID) [PMID 35384245]; CALM2 (IntAct/BioGRID) [PMID 35384245]; CALM3 (BioGRID) [PMID 35384245]; CBL (HPRD) [PMID 11713248]; CDC37 (IntAct/BioGRID) [PMID 35384245]; CDCA3 (IntAct/BioGRID) [PMID 35384245]; CPT2 (IntAct/BioGRID) [PMID 35384245]; CRK (HPRD) [PMID 11466354]; CRKL (HPRD) [PMID 11466354]; DDIT4L (IntAct/BioGRID) [PMID 32296183]; DNAJB11 (IntAct/BioGRID) [PMID 35384245]; DUSP18 (IntAct/BioGRID) [PMID 28065597].
EPHB6 interacts with DUSP19 (IntAct/BioGRID) [PMID 28065597]; EFNB2 (HPRD) [PMID 10648835]; EPHA2 (BioGRID) [PMID 21737611]; EPHB1 (HPRD) [PMID 11713248]; EPHB2 (BioGRID) [PMID 21737611]; EPHB4 (BioGRID) [PMID 20086179]; ERBB2 (BioGRID) [PMID 30898150]; FAM131B (BioGRID) [PMID 35384245]; FKBP5 (IntAct/BioGRID) [PMID 33961781, 35384245]; FLOT2 (IntAct/BioGRID) [PMID 35384245]; GAPDHS (IntAct/BioGRID) [PMID 35384245]; GLUD1 (IntAct/BioGRID) [PMID 35384245]; GOPC (IntAct/BioGRID) [PMID 35384245]; GORASP2 (IntAct/BioGRID) [PMID 35384245]; GRB2 (HPRD) [PMID 11466354]; HDHD2 (HPRD) [PMID 16169070]; HSP90AA1 (IntAct/BioGRID) [PMID 22939624, 35384245]; HSP90AB1 (IntAct/BioGRID) [PMID 22939624, 35384245]; HSPA1A (BioGRID) [PMID 35384245]; HSPA1B (BioGRID) [PMID 35384245]; HSPA7 (BioGRID) [PMID 35384245]; IKZF3 (IntAct) [PMID 32296183]; INCA1 (IntAct/BioGRID) [PMID 25416956, 31515488, 32296183]; KLHDC7B (IntAct/BioGRID) [PMID 35384245]; LANCL1 (IntAct/BioGRID) [PMID 35384245].
EPHB6 interacts with LSR (IntAct/BioGRID) [PMID 35384245]; MID1 (IntAct/BioGRID) [PMID 35384245]; MSX2 (IntAct/BioGRID) [PMID 32296183]; MTARC1 (IntAct/BioGRID) [PMID 32296183]; MYC (BioGRID) [PMID 36424410]; NCK1 (IntAct/BioGRID) [PMID 35384245]; NDUFA4 (IntAct/BioGRID) [PMID 35384245]; NIF3L1 (IntAct/BioGRID) [PMID 25416956]; NOTCH2NLA (IntAct/BioGRID) [PMID 25416956]; NTPCR (IntAct/BioGRID) [PMID 35384245]; OBSL1 (BioGRID) [PMID 31343991]; ODAD3 (IntAct/BioGRID) [PMID 35384245]; PABPC5 (IntAct/BioGRID) [PMID 35384245]; PDIA4 (IntAct/BioGRID) [PMID 35384245]; PGRMC1 (IntAct/BioGRID) [PMID 35384245]; PIK3R1 (IntAct/BioGRID) [PMID 35384245]; PKP2 (IntAct/BioGRID) [PMID 35384245]; PLEKHA1 (IntAct/BioGRID) [PMID 35384245]; PLEKHA5 (IntAct/BioGRID) [PMID 35384245]; POU6F2 (IntAct/BioGRID) [PMID 32296183]; PRMT5 (IntAct/BioGRID) [PMID 32296183]; RAB11FIP1 (IntAct/BioGRID) [PMID 35384245]; RAB21 (IntAct/BioGRID) [PMID 35384245]; RABAC1 (BioGRID) [PMID 33961781]; REL (IntAct/BioGRID) [PMID 25416956, 32296183].
EPHB6 interacts with S100A8 (IntAct/BioGRID) [PMID 35384245]; SAT1 (IntAct/BioGRID/HPRD) [PMID 16169070]; SEC23B (IntAct/BioGRID) [PMID 35384245]; SEC24A (IntAct/BioGRID) [PMID 35384245]; SEPTIN8 (IntAct/BioGRID) [PMID 35384245]; SH3KBP1 (IntAct/BioGRID) [PMID 35384245]; SMAD2 (IntAct) [PMID 20195357]; STYX (IntAct/BioGRID) [PMID 28065597]; TCF12 (IntAct) [PMID 32296183]; TCF4 (IntAct/BioGRID) [PMID 25416956, 32296183]; TEKT5 (IntAct/BioGRID) [PMID 32296183]; TRIB3 (IntAct/BioGRID) [PMID 32296183]; TRIM39 (IntAct/BioGRID) [PMID 25416956, 32296183]; UBR4 (IntAct/BioGRID) [PMID 35384245]; UNC5B (IntAct/BioGRID) [PMID 35384245]; USP6NL (IntAct/BioGRID) [PMID 35384245]; VPS26C (IntAct) [PMID 35914814]; WDR6 (IntAct/BioGRID) [PMID 35384245].